Organism: Rattus norvegicus
Source: Rat Genome Database Pathway Ontology annotations
Evidence codes: IEA electronic annotation

Genes annotated directly (2):
- Ccne1 (cyclin E1): IEA
- Tp53 (tumor protein p53): IEA

Further genes annotated to more specific terms (127):
- Pten (phosphatase and tensin homolog)
- Zfp385a (zinc finger protein 385A)
- Kat8 (lysine acetyltransferase 8)
- Csnk1e (casein kinase 1, epsilon)
- Cyct (cytochrome c, testis)
- Mapk14 (mitogen activated protein kinase 14)
- Pou4f2 (POU class 4 homeobox 2)
- Ttc5 (tetratricopeptide repeat domain 5)
- Serpine1 (serpin family E member 1)
- E4f1 (E4F transcription factor 1)
- Ccnb3 (cyclin B3)
- Gadd45b (growth arrest and DNA-damage-inducible, beta)
- Zfp420 (zinc finger protein 420)
- Ccne2 (cyclin E2)
- Fbxo11 (F-box protein 11)
- Tp73 (tumor protein p73)
- Hipk2 (homeodomain interacting protein kinase 2)
- Skp2 (S-phase kinase associated protein 2)
- Mapk8 (mitogen-activated protein kinase 8)
- Cse1l (chromosome segregation 1 like)
- Shisa5 (shisa family member 5)
- Siah1 (siah E3 ubiquitin protein ligase 1)
- Ccng2 (cyclin G2)
- Yy1 (YY1 transcription factor)
- Bid (BH3 interacting domain death agonist)
- Mre11 (MRE11 double strand break repair nuclease)
- Mdm4 (MDM4 regulator of p53)
- Kat5 (lysine acetyltransferase 5)
- Atm (ATM serine/threonine kinase)
- Huwe1 (HECT, UBA and WWE domain containing E3 ubiquitin protein ligase 1)
- Pmaip1 (phorbol-12-myristate-13-acetate-induced protein 1)
- Nfyc (nuclear transcription factor Y subunit gamma)
- Ybx1 (Y box binding protein 1)
- Rrm2b (ribonucleotide reductase regulatory TP53 inducible subunit M2B)
- Mdm2 (MDM2 proto-oncogene)
- Ccnd2 (cyclin D2)
- Casp8 (caspase 8)
- Fas (Fas cell surface death receptor)
- Ube2d1 (ubiquitin-conjugating enzyme E2D 1)
- Atr (ATR checkpoint kinase)
- Vdr (vitamin D receptor)
- Adgrb1 (adhesion G protein-coupled receptor B1)
- Chek2 (checkpoint kinase 2)
- Mapk9 (mitogen-activated protein kinase 9)
- Cdkn2a (cyclin-dependent kinase inhibitor 2A)
- Kat2b (lysine acetyltransferase 2B)
- Cdk1 (cyclin-dependent kinase 1)
- Kat2a (lysine acetyltransferase 2A)
- Gadd45g (growth arrest and DNA-damage-inducible, gamma)
- Trim28 (tripartite motif-containing 28)
- Cdk2 (cyclin dependent kinase 2)
- Srebf2 (sterol regulatory element binding transcription factor 2)
- Bbc3 (Bcl-2 binding component 3)
- Sirt1 (sirtuin 1)
- Crebbp (CREB binding lysine acetyltransferase)
- Nfya (nuclear transcription factor Y subunit alpha)
- Rpl5l1 (ribosomal protein L5-like 1)
- Tp53bp2 (tumor protein p53 binding protein, 2)
- Abl1 (ABL proto-oncogene 1, non-receptor tyrosine kinase)
- Nfyb (nuclear transcription factor Y subunit beta)
- Apaf1 (apoptotic peptidase activating factor 1)
- Ei24 (EI24, autophagy associated transmembrane protein)
- Usp7 (ubiquitin specific peptidase 7)
- Ets1 (ETS proto-oncogene 1, transcription factor)
- Rrm2 (ribonucleotide reductase regulatory subunit M2)
- Cop1 (COP1, E3 ubiquitin ligase)
- Csnk1a1 (casein kinase 1, alpha 1)
- Perp (p53 apoptosis effector related to PMP22)
- Tsc2 (TSC complex subunit 2)
- Bax (BCL2 associated X, apoptosis regulator)
- Ccnb1 (cyclin B1)
- Ptpa (protein phosphatase 2 phosphatase activator)
- Prmt5 (protein arginine methyltransferase 5)
- Casp3 (caspase 3)
- Ccnb2 (cyclin B2)
- Prkcd (protein kinase C, delta)
- Rpl5 (ribosomal protein L5)
- Csnk1g1 (casein kinase 1, gamma 1)
- Cdk4 (cyclin-dependent kinase 4)
- Sesn1 (sestrin 1)
- Chek1 (checkpoint kinase 1)
- Csnk1g2 (casein kinase 1, gamma 2)
- Smyd2 (SET and MYND domain containing 2)
- Gtse1 (G-2 and S-phase expressed 1)
- Rassf1 (Ras association domain family member 1)
- Nedd8 (NEDD8 ubiquitin like modifier)
- Ep300 (EP300 lysine acetyltransferase)
- Ppp1r13l (protein phosphatase 1, regulatory subunit 13 like)
- Pin1 (peptidylprolyl cis/trans isomerase, NIMA-interacting 1)
- Rpl11 (ribosomal protein L11)
- Rchy1 (ring finger and CHY zinc finger domain containing 1)
- Rpl23 (ribosomal protein L23)
- Csnk1g3 (casein kinase 1, gamma 3)
- Akt1 (AKT serine/threonine kinase 1)
- Tp63 (tumor protein p63)
- Muc1 (mucin 1, cell surface associated)
- Csnk1d (casein kinase 1, delta)
- Igfbp3 (insulin-like growth factor binding protein 3)
- Hdac1 (histone deacetylase 1)
- Gadd45a (growth arrest and DNA-damage-inducible, alpha)
- Sesn3 (sestrin 3)
- Znhit1 (zinc finger, HIT-type containing 1)
- Ccng1 (cyclin G1)
- Cdkn1a (cyclin-dependent kinase inhibitor 1A)
- Steap3 (STEAP3 metalloreductase)
- Rprm (reprimo, TP53 dependent G2 arrest mediator homolog)
- Ppp2ca (protein phosphatase 2 catalytic subunit alpha)
- Dyrk2 (dual specificity tyrosine phosphorylation regulated kinase 2)
- Zmat3 (zinc finger, matrin type 3)
- Daxx (death-domain associated protein)
- Ppm1d (protein phosphatase, Mg2+/Mn2+ dependent, 1D)
- Igf1 (insulin-like growth factor 1)
- Sfn (stratifin)
- Ccna2 (cyclin A2)
- Ccnd3 (cyclin D3)
- Gsk3b (glycogen synthase kinase 3 beta)
- Casp9 (caspase 9)
- Cycs (cytochrome c, somatic)
- Serpinb5 (serpin family B member 5)
- Ccnd1 (cyclin D1)
- Brca1 (BRCA1, DNA repair associated)
- Ppp1r13b (protein phosphatase 1, regulatory subunit 13B)
- Setd7 (SET domain containing 7, histone lysine methyltransferase)
- Kmt5a (lysine methyltransferase 5A)
- Cd82 (Cd82 molecule)
- Cdk6 (cyclin-dependent kinase 6)
- Pou4f1 (POU class 4 homeobox 1)

Pathway: p53-dependent G1/S DNA damage checkpoint pathway
The p53-dependent pathway of G1 arrest in response to damaged DNA.
Identifier: PW:0000303
Parent terms: is a G1/S DNA damage checkpoint pathway
Child terms with annotated genes: p53 signaling pathway (129)
